Tonsil
Homo sapiens, Enrichr library Human Gene Atlas

Set type: genes expressed above or below average in a tissue or tissue sample
Resource: http://biogps.org/downloads/

Genes (26):
CR2, CXCL13, DSG3, FCRL4, FCRL5, GABRP, GBP6, GLTP, IGHD, IGKC, IGL, IGLJ3, IL1RN, LCE3D, LOC100290557, LOC100293440, MMP12, MS4A1, NCCRP1, PI3, PLA2G2D, SCEL, SIM2, TMPRSS11D, TMPRSS11E,
ZNF277
